Organism: Homo sapiens
Source: Harmonizome dataset GO Biological Process Annotations
Set type: biological process
Association: gene-biological process associations from curated gene annotations
Measurement: association by literature curation

Genes (27):
- ACVR2B (activin A receptor type 2B)
- ADRA1A (adrenoceptor alpha 1A)
- ADRA1B (adrenoceptor alpha 1B)
- BCL2 (BCL2 apoptosis regulator)
- BNC2 (basonuclin zinc finger protein 2)
- CYP19A1 (cytochrome P450 family 19 subfamily A member 1)
- DDR2 (discoidin domain receptor tyrosine kinase 2)
- ESR1 (estrogen receptor 1)
- EVC (EvC ciliary complex subunit 1)
- FGFR2 (fibroblast growth factor receptor 2)
- FGFR3 (fibroblast growth factor receptor 3)
- IGF1 (insulin like growth factor 1)
- LMX1B (LIM homeobox transcription factor 1 beta)
- LY6E (lymphocyte antigen 6 family member E)
- MSX2 (msh homeobox 2)
- NLGN4X (neuroligin 4 X-linked)
- OSTN (osteocrin)
- PLAG1 (PLAG1 zinc finger)
- PRLR (prolactin receptor)
- PSAP (prosaposin)
- PTEN (phosphatase and tensin homolog)
- PTPN11 (protein tyrosine phosphatase non-receptor type 11)
- RSPO2 (R-spondin 2)
- SHH (sonic hedgehog signaling molecule)
- SMAD2 (SMAD family member 2)
- SPRY2 (sprouty RTK signaling antagonist 2)
- UBE3A (ubiquitin protein ligase E3A)

Gene list: organ growth
The increase in size or mass of an organ. Organs are commonly observed as visibly distinct structures, but may also exist as loosely associated clusters of cells that function together as to perform a specific function. (Gene Ontology, GO_0035265)
Link: http://amigo.geneontology.org/amigo/term/GO:0035265
